phosphatidylserine decarboxylase activity
Dictyostelium discoideum, Gene Ontology annotations

Catalysis of the reaction: H+ + phosphatidyl-L-serine = CO2 + phosphatidylethanolamine.

Identifier: GO:0004609
Parent terms: is a carboxy-lyase activity
Aspect: molecular function
Evidence codes: IBA biological aspect of ancestor; IEA electronic annotation

Genes annotated directly (3):
- DDB_G0276503 (phosphatidylserine decarboxylase): enables, IEA; IBA
- DDB_G0292748 (hypothetical protein): enables, IEA; IBA
- DDB_G0282337 (hypothetical protein): enables, IEA
